Organism: Schizosaccharomyces pombe
Source: Gene Ontology annotations
Aspect: cellular component
Evidence codes: IDA direct assay; IEA electronic annotation; IPI physical interaction

Genes annotated directly (13):
- pla1 (mRNA cleavage and polyadenylation specificity factor poly(A) polymerase Pla1): part of, IDA (coincident with sme2; existence overlaps meiotic prophase I) PMID:31811152; IDA (coincident with omt3; existence overlaps meiotic prophase I) PMID:31811152; IDA (coincident with lncRNA584; existence overlaps meiotic prophase I) PMID:31811152
- mei2: part of, IDA PMID:12808043; IPI with sme2 PMID:7520368; IDA (existence overlaps meiotic prophase I) PMID:9062192; IDA PMID:9778252
- pab2 (poly(A)-binding protein Pab2): part of, IDA (coincident with sme2; existence overlaps meiotic prophase I) PMID:31811152; IDA (coincident with omt3; existence overlaps meiotic prophase I) PMID:31811152; IDA (coincident with lncRNA584; existence overlaps meiotic prophase I) PMID:31811152
- red1 (protein Red1): part of, IDA PMID:24920274
- rcd1 (CCR4-NOT complex subunit Rcd1): part of, IDA (coincident with sme2; existence overlaps meiotic prophase I) PMID:31811152
- ctf1 (cleavage and polyadenylation specificity factor complex subunit Ctf1): part of, IDA (coincident with sme2; existence overlaps meiotic prophase I) PMID:31811152; IDA (coincident with omt3; existence overlaps meiotic prophase I) PMID:31811152; IDA (coincident with lncRNA584; existence overlaps meiotic prophase I) PMID:31811152; IEA
- rmn1 (MTREC (exosome adaptor) complex RNA-binding subunit Rmn1): part of, IDA (coincident with sme2; existence overlaps meiotic prophase I) PMID:31811152; IDA (coincident with omt3; existence overlaps meiotic prophase I) PMID:31811152; IDA (coincident with lncRNA584; existence overlaps meiotic prophase I) PMID:31811152
- rna15 (RNA-binding protein): part of, IDA (coincident with sme2; existence overlaps meiotic prophase I) PMID:31811152; IDA (coincident with omt3; existence overlaps meiotic prophase I) PMID:31811152; IDA (coincident with lncRNA584; existence overlaps meiotic prophase I) PMID:31811152; IEA
- rhn1 (RNA polymerase II transcription termination factor): part of, IDA (coincident with sme2; existence overlaps meiotic prophase I) PMID:31811152; IDA (coincident with omt3; existence overlaps meiotic prophase I) PMID:31811152; IDA (coincident with lncRNA584; existence overlaps meiotic prophase I) PMID:31811152
- nab3 (poly(A)-binding protein Nab3): part of, IDA (coincident with sme2; existence overlaps meiotic prophase I) PMID:31811152; IDA (coincident with omt3; existence overlaps meiotic prophase I) PMID:31811152; IDA (coincident with lncRNA584; existence overlaps meiotic prophase I) PMID:31811152
- pcf11 (cleavage and polyadenylation specificity factor): part of, IDA (coincident with sme2; existence overlaps meiotic prophase I) PMID:31811152; IDA (coincident with omt3; existence overlaps meiotic prophase I) PMID:31811152; IDA (coincident with lncRNA584; existence overlaps meiotic prophase I) PMID:31811152
- seb1 (poly(A)site selection protein Seb1): part of, IDA (coincident with sme2; existence overlaps meiotic prophase I) PMID:31811152; IDA (coincident with omt3; existence overlaps meiotic prophase I) PMID:31811152; IDA (coincident with lncRNA584; existence overlaps meiotic prophase I) PMID:31811152
- mmi1 (YTH family RNA-binding protein Mmi1): part of, IDA PMID:16823445; IDA (existence overlaps meiotic cell cycle phase) PMID:23980030; IDA PMID:24920274

GO term: Mei2 nuclear dot complex
A ribonucleoprotein complex that forms during meiotic prophase in a fixed position in the horsetail nucleus; contains Mei2 and meiRNA. May play a role in the progression of meiosis I.
Identifier: GO:0033620
Synonyms: Mei2 dot
Parent terms: is a nuclear protein-containing complex; is a ribonucleoprotein complex
